Relations of Homo sapiens C16orf74 in curated interaction databases, through Pathway Commons

C16orf74 interacts with ADO (BioGRID) [PMID 33961781]; KLHL20 (BioGRID) [PMID 33961781]; PPP3CA (IntAct/BioGRID/HPRD) [PMID 16189514, 21516116, 25416956, 32296183]; PPP3CC (BioGRID) [PMID 33961781]; UNC119 (IntAct/BioGRID/HPRD) [PMID 16189514, 25416956, 32296183]; ZER1 (BioGRID) [PMID 33961781].